GO0070837 dehydroascorbic acid transport
Mus musculus, miEAA, miRWalk GO mature

microRNAs (3):
- mmu-miR-15a-5p
- mmu-let-7b-5p
- mmu-miR-340-5p
